transepithelial transport (GO:0070633)
Mus musculus, miEAA, GO Annotations indirect mature

microRNAs (9):
mmu-miR-136-5p, mmu-miR-340-5p, mmu-miR-541-5p, mmu-miR-694, mmu-miR-30a-5p, mmu-miR-466l-3p, mmu-miR-362-5p, mmu-miR-338-5p, mmu-miR-149-5p
